# abnormal heart ventricle wall thickness

Organism: Mus musculus
Source: Mouse Genome Informatics, Mammalian Phenotype annotations of single-gene genotypes

anomaly in the depth of the cardiac wall of the heart ventricles

Genes whose perturbation gives this phenotype (1):
- Sptbn1 (spectrin beta, non-erythrocytic 1): Sptbn1<tm1a(EUCOMM)Wtsi>/Sptbn1<tm1a(EUCOMM)Wtsi> PMID:24064296

Further genes annotated to more specific terms (221):
3425401B19Rik, 5430431A17Rik, Aars1, Abl1, Ace2, Acsm1, Actn2, Adam17, Adgrg6, Adm, Adtrp, Agtr2, Alpk3, Ankle2, Anks1, Ap3m2, Arhgef17, Ascc1, Atg13, Atp1a1, Atp2a2, Baiap2, Bcl6, Bicra, Bin1,
Blvrb, Bmp10, Bysl, Calr, Capn2, Casp8, Casq2, Cav1, Cav3, Cbl, Cdc42ep1, Cdk13, Cert1, Chd4, Chfr, Cmtm3, Cmya5, Cngb3, Creld2, Crk, Ctcf, Defb43, Des, Dhx16, Dis3l,
Dlc1, Dmd, Eftud2, Eif4h, Eloa, Emc10, Ep300, Epas1, Epo, Epor, Erbb2, Erg, Fat3, Fbxo22, Fbxo36, Fcrl6, Fendrr, Fgf16, Fgfr2, Fkbp1a, Fkbp1b, Fnip1, Fzd8, Gab1, Gata4,
Gata5, Gja1, Grhl2, Grk2, Gyg1, Gys1, Hand1, Hdac2, Hdac7, Hexim1, Hey2, Hhex, Hilpda, Hopx, Hoxa13, Hoxb4, Hspb7, Idua, Igf2r, Igfbp3, Ighmbp2, Il6, Il6st, Iqcb1, Irak4,
Itpa, Jun, Kdm6a, Klk1, Kras, Krt1, Lamp2, Lbx1, Ldb3, Lemd2, Leprotl1, Lmod2, Lpo, Lsm1, Ltbp4, Mdh1, Med1, Med24, Mef2c, Memo1, Men1, Mir1a-2, Mir503hg, Mmp9, Mospd3,
Mpp3, Mrgprd, Msx3, Mthfd2, Mybpc3, Myh10, Myh11, Myh6, Ncoa6, Ncor2, Ndufa6, Nfat5, Nkx2-5, Nos3, Nrg1, Oxa1l, Pak4, Pax3, Pdcd1, Pdgfa, Pdlim3, Pepd, Pfkfb2, Phc1, Plod2,
Plvap, Pmm2, Pnmt, Pparg, Ppp1r13l, Ppp3r1, Prdm15, Prdm4, Prex2, Proser2, Prpf8, Ptcd1, Ptcd2, Ptpn11, Raf1, Rb1cc1, Rbm20, Rheb, Rit1, Rnf41, Rxfp3, Rxra, Ryr2, Scmh1, Scn5a,
Scube3, Serac1, Sgcg, Shc1, Shroom3, Slc2a12, Slc2a4, Slc30a7, Slc6a6, Slc8a1, Smad7, Smarcd3, Smtn, Sod2, Speg, Srsf5, Synm, Tab1, Taco1, Tbx20, Tead1, Tmem138, Tnnc1, Tnni3, Tnni3k,
Tonsl, Trabd2b, Trim54, Trip11, Ttn, Txnrd2, Ucp1, Vegfa, Wdfy3, Wdr27, Xbp1, Xlch, Xrcc5, Yipf5, Ywhae, Zdhhc16, Zfp235, Zfpm2, Zmpste24, Zmym6, Zswim8

Identifier: MP:0020135
Parent terms: is a abnormal heart ventricle wall morphology
Child terms with annotated genes: thin ventricular wall (131); thick ventricular wall (93); abnormal heart left ventricle wall thickness (38); abnormal heart right ventricle wall thickness (10)
